regulation of rate of cell growth
Arabidopsis thaliana, Gene Ontology annotations

Any process that modulates the rate of cell growth.

Identifier: GO:0061388
Parent terms: is a regulation of cell growth
Aspect: biological process
Evidence codes: IMP mutant phenotype

Genes annotated directly (1):
- IBR5 (indole-3-butyric acid response 5): acts upstream of or within, IMP PMID:26147117
